Neognathae
Gallus gallus, miEAA, MirGeneDB node locus precursor

microRNAs (11):
gga-mir-1451, gga-mir-1467-1, gga-mir-1552, gga-mir-1559, gga-mir-1729, gga-mir-1781, gga-mir-1803, gga-mir-2131, gga-mir-2954, gga-mir-2984, gga-mir-458b
